GO term: hydro-lyase activity
Species: Sus scrofa
Database: Gene Ontology annotations
Description: Catalysis of the cleavage of a carbon-oxygen bond by elimination of water.
Identifier: GO:0016836
Parent terms: is a carbon-oxygen lyase activity
Child terms with annotated genes: aconitate hydratase activity (3); carbonate dehydratase activity (15); cystathionine beta-synthase activity (1); enoyl-CoA hydratase activity (12); fumarate hydratase activity (1); methylglutaconyl-CoA hydratase activity (1); phosphopyruvate hydratase activity (4); porphobilinogen synthase activity (1); uroporphyrinogen-III synthase activity (1); 4-alpha-hydroxytetrahydrobiopterin dehydratase activity (2); GDP-mannose 4,6-dehydratase activity (1); dTDP-glucose 4,6-dehydratase activity (1); urocanate hydratase activity (1); cyanamide hydratase activity (2); (3R)-hydroxyacyl-[acyl-carrier-protein] dehydratase activity (2); glyoxalase III activity (1); 3alpha,7alpha,12alpha-trihydroxy-5beta-cholest-24-enoyl-CoA hydratase activity (1); methylthioribulose 1-phosphate dehydratase activity (1); ATP-dependent NAD(P)H-hydrate dehydratase activity (1); L-fuconate dehydratase activity (1); trans-L-3-hydroxyproline dehydratase activity (1); UDP-glucose 4,6-dehydratase activity (1); hydroperoxy icosatetraenoate dehydratase activity (5)
Aspect: molecular function
Evidence codes: IBA biological aspect of ancestor; IEA electronic annotation

Genes annotated directly (8):
- TGDS (TDP-glucose 4,6-dehydratase): enables, IEA
- CA1 (carbonic anhydrase 1): enables, IEA
- CA11 (carbonic anhydrase 11): enables, IBA
- ECHDC3 (enoyl-CoA hydratase domain containing 3): enables, IBA
- ENOSF1 (enolase superfamily member 1): enables, IBA; IEA
- NAXD (NAD(P)HX dehydratase): enables, IEA
- L3HYPDH (trans-L-3-hydroxyproline dehydratase): enables, IBA; IEA
- CA10 (carbonic anhydrase 10): enables, IBA

Further genes annotated to more specific terms (47):
- HSD17B4 (hydroxysteroid 17-beta dehydrogenase 4)
- ENO4 (enolase 4)
- PTGIS (prostaglandin I2 synthase)
- ECHS1 (enoyl-CoA hydratase, short chain 1)
- ACO2 (aconitase 2)
- ECHDC2 (enoyl-CoA hydratase domain containing 2)
- PCBD1 (pterin-4 alpha-carbinolamine dehydratase 1)
- IREB2 (iron responsive element binding protein 2)
- FH (fumarate hydratase)
- ALOX15 (arachidonate 15-lipoxygenase)
- GATD1 (glutamine amidotransferase class 1 domain containing 1)
- CBS (cystathionine beta-synthase)
- UROS (uroporphyrinogen III synthase)
- AUH (AU RNA binding methylglutaconyl-CoA hydratase)
- CA9 (carbonic anhydrase 9)
- HACD4 (3-hydroxyacyl-CoA dehydratase 4)
- HACD3 (3-hydroxyacyl-CoA dehydratase 3)
- CA5A (carbonic anhydrase 5A)
- CA13 (carbonic anhydrase 13)
- PCBD2 (pterin-4 alpha-carbinolamine dehydratase 2)
- CA12 (carbonic anhydrase 12)
- HTD2 (hydroxyacyl-thioester dehydratase type 2)
- CA2 (carbonic anhydrase 2)
- HACD1 (3-hydroxyacyl-CoA dehydratase 1)
- EHHADH (enoyl-CoA hydratase and 3-hydroxyacyl CoA dehydrogenase)
- CA6 (carbonic anhydrase 6)
- CA4 (carbonic anhydrase 4)
- ALAD (aminolevulinate dehydratase)
- GMDS (GDP-mannose 4,6-dehydratase)
- CYP1A2 (cytochrome P450 family 1 subfamily A member 2)
- HADHA (hydroxyacyl-CoA dehydrogenase trifunctional multienzyme complex subunit alpha)
- ACO1 (aconitase 1)
- CDYL (chromodomain Y like)
- ENO3 (enolase 3)
- A0A287AEF4
- CA3 (carbonic anhydrase 3)
- CA14 (carbonic anhydrase 14)
- CA7 (carbonic anhydrase 7)
- CYP1A1 (cytochrome P450 family 1 subfamily A member 1)
- HACD2 (3-hydroxyacyl-CoA dehydratase 2)
- CA8 (carbonic anhydrase 8)
- TBXAS1 (thromboxane A synthase 1)
- ENO2 (enolase 2)
- ENO1 (enolase 1)
- FASN (fatty acid synthase)
- UROC1 (urocanate hydratase 1)
- APIP (APAF1 interacting protein)
